# positive regulation of myoblast fusion

Organism: Homo sapiens
Source: Gene Ontology annotations
Aspect: biological process
Evidence codes: IBA biological aspect of ancestor; IDA direct assay; IEA electronic annotation; IMP mutant phenotype; ISS sequence or structural similarity

Any process that activates or increases the frequency, rate or extent of myoblast fusion.

Genes annotated directly (5):
- SCGB3A1 (secretoglobin family 3A member 1): involved in, IBA
- MAPK14 (mitogen-activated protein kinase 14): involved in, ISS
- RIPOR2 (RHO family interacting cell polarization regulator 2): involved in, IMP PMID:17150207
- CAPN2 (calpain 2): involved in, IEA
- MYOD1 (myogenic differentiation 1): involved in, IDA PMID:10672515

Genes annotated directly: involved in, ISS; IEA (4):
- ADGRB1 (adhesion G protein-coupled receptor B1)
- CD53 (CD53 molecule)
- EHD1 (EH domain containing 1)
- EHD2 (EH domain containing 2)

Identifier: GO:1901741
Synonyms: up regulation of myoblast fusion; up-regulation of myoblast fusion; upregulation of myoblast fusion
Parent terms: is a positive regulation of syncytium formation by plasma membrane fusion; is a regulation of myoblast fusion
Regulates: positively regulates myoblast fusion
